Gene list: epha4
Organism: Homo sapiens
Source: Harmonizome dataset GeneRIF Biological Term Annotations
Set type: biological term
Association: gene-biological term associations from literature-supported statements describing functions of genes
Measurement: association by literature curation
EPH receptor A4. This gene belongs to the ephrin receptor subfamily of the protein-tyrosine kinase family. EPH and EPH-related receptors have been implicated in mediating developmental events, particularly in the nervous system. Receptors in the EPH subfamily typically have a single kinase domain and an extracellular region containing a Cys-rich domain and 2 fibronectin type III repeats. The ephrin receptors are divided into 2 groups based on the similarity of their extracellular domain sequences and their affinities for binding ephrin-A and ephrin-B ligands. Multiple transcript variants encoding different isoforms have been found for this gene. [provided by RefSeq, Jan 2015] (NCBI Entrez Gene Database, 2043)

Genes (12):
- EFNA5 (ephrin A5)
- EFNB1 (ephrin B1)
- EFNB2 (ephrin B2)
- EPHA2 (EPH receptor A2)
- EPHA3 (EPH receptor A3)
- EPHA4 (EPH receptor A4)
- EPHA7 (EPH receptor A7)
- EPHB1 (EPH receptor B1)
- EPHB2 (EPH receptor B2)
- EPHB4 (EPH receptor B4)
- EPHB6 (EPH receptor B6)
- FGFR1 (fibroblast growth factor receptor 1)
